# methylenetetrahydrofolate reductase [NAD(P)H] activity

Organism: Candidozyma auris
Source: Gene Ontology annotations
Aspect: molecular function
Evidence codes: IEA electronic annotation

Catalysis of the reaction: (6S)-5-methyl-5,6,7,8-tetrahydrofolate + NAD(P)+ = (6R)-5,10-methylene-5,6,7,8-tetrahydrofolate + NAD(P)H + H+.

Genes annotated directly (2):
- CJI97_000409: enables, IEA
- CJI97_003816: enables, IEA

Identifier: GO:0004489
Synonyms: 5,10-methylenetetrahydrofolate reductase (FADH) activity; 5,10-methylenetetrahydrofolate reductase (FADH2) activity
Parent terms: is a oxidoreductase activity, acting on the CH-NH group of donors, NAD or NADP as acceptor
